endolysosome
Dictyostelium discoideum, Gene Ontology annotations

An transient hybrid organelle formed by fusion of a late endosome with a lysosome, and in which active degradation takes place.

Identifier: GO:0036019
Parent terms: is a lysosome; is a endosome
Child terms with annotated genes: endolysosome membrane (3)
Aspect: cellular component
Evidence codes: IDA direct assay

Genes annotated directly (7):
- DDB_G0272600 (RING zinc finger-containing protein): located in, IDA PMID:39059394
- DDB_G0273951 (RING zinc finger-containing protein): located in, IDA PMID:39059394
- DDB_G0275889 (hypothetical protein): located in, IDA PMID:39059394
- DDB_G0279509 (hypothetical protein): located in, IDA PMID:39059394
- DDB_G0283369 (regulator of chromosome condensation domain-containing protein): located in, IDA PMID:39059394
- DDB_G0290971 (hypothetical protein): located in, IDA (part of cellular hyperosmotic response) PMID:37070811
- vps4 (AAA ATPase domain-containing protein): located in, IDA PMID:37070811

Further genes annotated to more specific terms (3):
- amtA (ammonium transporter)
- amtB (ammonium transporter)
- DDB_G0283271 (DOMON related domain-containing protein)
